# insertional

Organism: Homo sapiens
Source: Harmonizome dataset GeneRIF Biological Term Annotations
Set type: biological term
Association: gene-biological term associations from literature-supported statements describing functions of genes
Measurement: association by literature curation

Genes (20):
CELF1 CTCF CTSK DLC1 EPHA5 ETV6 GATA3 GCK H19 MECOM NECTIN1 PILRA PRDM16 PRNP PSEN1 SETBP1 SPI1 SUMF1 TNFRSF11A WFS1
